Organism: Canis lupus familiaris
Source: Gene Ontology annotations
Aspect: molecular function
Evidence codes: IEA electronic annotation

Genes annotated directly (2):
- BCAT1 (branched chain amino acid transaminase 1): enables, IEA
- BCAT2 (branched chain amino acid transaminase 2): enables, IEA

GO term: branched-chain-amino-acid:2-oxoglutarate transaminase activity
Catalysis of the reaction: a branched-chain amino acid (L-leucine, L-isoleucine and L-valine) + 2-oxoglutarate = L-glutamate + a 2-oxocarboxylate derived from the branched-chain amino acid.
Identifier: GO:0004084
Synonyms: branched-chain amino acid aminotransferase activity; branched-chain-amino-acid transaminase activity
Parent terms: is a amino acid transaminase activity
Child terms with annotated genes: L-leucine:2-oxoglutarate transaminase activity (1); L-valine:2-oxoglutarate transaminase activity (1); L-isoleucine:2-oxoglutarate transaminase activity (1)
